# GSK1033723A

Organism: Homo sapiens
Source: Probes & Drugs

Targets (4):
- CLK1 (CDC like kinase 1): inhibitor; biochemical pActivity 6.33
- CLK4 (CDC like kinase 4): inhibitor; biochemical pActivity 6.83
- DYRK1A (dual specificity tyrosine phosphorylation regulated kinase 1A): inhibitor; biochemical pActivity 5.81
- GSK3B (glycogen synthase kinase 3 beta): inhibitor; biochemical pActivity 5.91
